# X-linked lymphoproliferative syndrome 1

Organism: Xenopus tropicalis
Source: Alliance of Genome Resources disease annotations
Evidence codes: IEA electronic annotation

A lymphoproliferative syndrome characterized by severe immune dysregulation after viral infection that may manifest as severe or fatal mononucleosis, acquired hypogammaglobulinema, hemophagocytic lymphohistiocytosis, and/or malignant lymphoma and that has material basis in X-linked mutation in the SH2D1A gene on chromosome Xq25.

Associated genes (1):
- sh2d1a (SH2 domain containing 1A): implicated via orthology, IEA based on SH2D1A (Hsa), Sh2d1a (Mmu)

Identifier: DOID:0060705
Synonyms: SH2D1A-RELATED CONDITION; X-LINKED LYMPHOPROLIFERATIVE DISEASE DUE TO SH2D1A DEFICIENCY; XLP1
Parent terms: is a lymphoproliferative syndrome; is a X-linked recessive disease
